Organism: Arabidopsis thaliana
Source: Gene Ontology annotations
Aspect: molecular function
Evidence codes: IDA direct assay; IEA electronic annotation

Genes annotated directly (1):
- AT2G22620 (Rhamnogalacturonate lyase family protein): enables, IDA PMID:38743860; IEA

Genes annotated directly: enables, IEA (6):
AT1G09880, AT1G09890, AT1G09910, AT4G24430, AT4G37950, AT4G38030

GO term: rhamnogalacturonan endolyase activity
Catalysis of the reaction: H2O + a rhamnogalacturonan type I = [rhamnogalacturonan I oligosaccharide]-alpha-L-rhamnose + 4-deoxy-4,5-unsaturated D-galactopyranosyluronate-[rhamnogalacturonan I oligosaccharide].
Identifier: GO:0102210
Parent terms: is a carbon-oxygen lyase activity, acting on polysaccharides
